Transcription factor: ZNF45 (zinc finger protein 45)
Species: Homo sapiens
Database: ChEA3 tissue library, prostate
Content: genes co-expressed with the factor in samples of this tissue

Co-expressed genes (300):
ZNF112, ZNF420, ZNF229, ZNF227, ZNF607, TRAPPC8, ZNF569, METTL4, RPRD1A, TWSG1, RNGTT, TDRD7, AC084219.2, CTNNAL1, ZNF222, PLS1, RIMOC1, ZNF510, CLTC, GABPA, SMARCA5, ZNF223, ZNF182, TRIM37, LMBRD2,
TRIM32, KLHL13, WASHC4, ZNF543, PALS1, ZNF461, CBFB, MSANTD3-TMEFF1, PAPOLA, MED1, ARFGEF2, RNMT, ZFP1, ZNF484, SOS2, ALKBH8, DHX40, AP4E1, YES1, TBX20, STRN3, NAA30, GTF3C3, FRS2, ZNF24,
ZBTB14, ASB7, AP5M1, ZBTB6, CNOT1, ELP1, CHD8, ZNF146, LEMD3, ZNF143, PRKCI, SCYL2, DYRK1A, SENP1, MIB1, RAB22A, CCNT1, UBE4A, EXOC2, USP28, ZNF845, CHUK, RLIG1, VPS50, FAM76B,
GALNT1, IPMK, CUTC, RBM12, ITCH, DONSON, NBN, ZNF260, USP38, MTRR, INTS8, TOR1AIP1, SGMS1, EXOC6, SMARCAD1, ZNF175, SOCS6, CSNK1G3, MIER3, VCPIP1, ZNF833P, CEP192, OSGIN2, ZNF184, PIGN,
TAF2, SLC41A2, G2E3, ZNF286A, COG6, CAND1, GJA3, ZNF134, CTDSPL2, BAG4, AQR, NRIP1, FUBP3, SIRT1, DESI2, HEATR6, RP11-762I7.5, C21orf91, LCA5, LMBR1, ZNF749, CASK, FANCM, ZFR, COX15,
C5orf22, VCPKMT, ZNF304, USP32, FBXW11, ERI1, ANKRD27, ZNF410, MED13, DCUN1D1, MINPP1, HECTD1, EXOC5, ICE1, SPINK4, SLC39A9, BMI1, CRNKL1, ERBIN, WAPL, B4GALT6, LRPPRC, MSH2, KRT83, UTP20,
GNA13, SPTLC2, SOCS4, CPD, CTD-2528L19.4, TRAPPC10, SAAL1, FBXO30, SLC35D2, TGS1, SGPL1, GTF3C4, TAF4B, TMX1, PDS5A, SCFD1, GNPDA2, CRKL, TXNRD1, ZNF41, RAD17, MBIP, FKTN, INTS14, KLHL11,
SKIC3, MRPS30, DPY19L4, PPP4R2, ZNF354C, ZFY, GUF1, GOLGA5, ZNF443, MOB1A, SPAST, BCO1, SAE1, MFAP3, RNF20, NFYA, RBM27, MATCAP2, NIN, LTN1, NT5C3AP1, ZNF805, ATRN, ATP11C, THAP12,
HPS3, ABHD17B, IMPACT, ZNF28, GNS, PHF6, TMX3, CHM, INTS2, CSNK2A1, CDC27, ZNF285, VEZT, TMEM245, PPP2R5E, UBA2, RAP2A, PLEKHA8, MTM1, USP25, BIVM-ERCC5, PDCL, NOC3L, RAB23, MNAT1,
BIRC7, NUP107, SLC5A7, PRPSAP2, GDAP1, RBAK, USP30, CHURC1-FNTB, SRXN1, PTBP3, RNFT1, MAN2A1, CUL5, TMTC3, USP9X, SPIRE1, LIG4, ZNF823, ZBTB34, PAFAH1B2, WRN, RALBP1, ZNF256, COPS2, MCU,
PRDM4, EED, ABCE1, WDR49, PAIP1, TOP2A, AURKC, RFX7, PREPL, AC002985.3, PSD, QNG1, C1GALT1, MTNAP1, RP11-578F21.6, ZNF12, BLTP3B, HTATIP2, CTD-2026G22.1, SETD3, SLC39A12, AP1G1, ZNF92, MED23, ZHX1,
S100A6, SLC30A6, HAND1, ANKRD13A, DEFB124, CBL, LTA4H, ZNF614, BCL2L13, UBTD2, YWHAZ, ARPP19, CTD-2587H24.4, ARHGAP5, RRP1B, RASGEF1C, ZNF627, AREL1, GSTM1, RP5-874C20.8, XRN2, CIDEA, FXYD6-FXYD2, RANBP6, SYNJ1
